microRNA set: mitochondrial depolarization (GO:0051882)
Species: Mus musculus
Database: miEAA, GO Annotations indirect mature

microRNAs (7):
mmu-miR-1195, mmu-miR-1199-5p, mmu-miR-1896, mmu-miR-216b-5p, mmu-miR-3089-5p, mmu-miR-5135, mmu-miR-615-5p
